Organism: Sus scrofa
Source: Gene Ontology annotations
Aspect: biological process
Evidence codes: IEA electronic annotation

Genes annotated directly (1):
- LRRC45 (leucine rich repeat containing 45): involved in, IEA

GO term: protein localization to centriolar satellite
A process in which a protein is transported to, or maintained in, a location within a centriolar satellite.
Identifier: GO:0120329
Synonyms: protein localisation to centriolar satellite
Parent terms: is a protein localization to centrosome
